GO term: regulation of immune response
Species: Mus musculus
Database: Gene Ontology annotations
Description: Any process that modulates the frequency, rate or extent of the immune response, the immunological reaction of an organism to an immunogenic stimulus.
Identifier: GO:0050776
Parent terms: is a regulation of immune system process; is a regulation of response to stimulus
Regulates: regulates immune response
Child terms with annotated genes: immune response-regulating signaling pathway (417); regulation of adaptive immune response (257); regulation of type 2 immune response (34); regulation of immune response to tumor cell (43); regulation of inflammatory response to antigenic stimulus (45); regulation of humoral immune response (54); regulation of eosinophil degranulation (3); regulation of neutrophil degranulation (12); regulation of memory T cell differentiation (6); regulation of innate immune response (568); regulation of T-helper cell differentiation (47); negative regulation of immune response (231); positive regulation of immune response (790); regulation of antigen receptor-mediated signaling pathway (85); regulation of Fc receptor mediated stimulatory signaling pathway (14); regulation of plasma cell differentiation (5); regulation of T cell activation via T cell receptor contact with antigen bound to MHC molecule on antigen presenting cell (5)
Aspect: biological process
Further genes annotated only to more specific terms: 1049
Evidence codes: IBA biological aspect of ancestor; IDA direct assay; IEA electronic annotation; IGI genetic interaction; IMP mutant phenotype; ISO sequence orthology; ISS sequence or structural similarity

Genes annotated directly (36):
- Dnase2a (deoxyribonuclease II alpha): acts upstream of or within, IGI with Cgas PMID:26371324
- Smad3 (SMAD family member 3): involved in, IMP PMID:10064594
- Spn (sialophorin): acts upstream of or within, IMP PMID:7566153; IMP PMID:9645617 | involved in, IBA
- Fcgr3 (Fc receptor, IgG, low affinity III): acts upstream of or within, IMP PMID:11911824 | involved in, IEA
- Fcgr1 (Fc receptor, IgG, high affinity I): acts upstream of or within, IMP PMID:11911823; IMP PMID:11911824
- Nfkbiz (nuclear factor of kappa light polypeptide gene enhancer in B cells inhibitor, zeta): involved in, IMP PMID:26019294
- Lag3 (lymphocyte-activation gene 3): involved in, IDA PMID:30580966
- Cgas (cyclic GMP-AMP synthase): acts upstream of or within, IGI with Dnase2a PMID:26371324
- Tbx21 (T-box 21): acts upstream of or within, IMP PMID:12882831
- Sh2b2 (SH2B adaptor protein 2): acts upstream of or within, IMP PMID:14993264
- Syk (spleen tyrosine kinase): involved in, ISO
- Tnfrsf13c (tumor necrosis factor receptor superfamily, member 13c): acts upstream of or within, IMP PMID:14557413; IMP PMID:15368291
- Washc1 (WASH complex subunit 1): involved in, IMP PMID:23275443
- Sh2d1a (SH2 domain containing 1A): involved in, IEA; ISO
- Phf11a (PHD finger protein 11A): acts upstream of or within, IMP PMID:25091723
- Sppl2b (signal peptide peptidase like 2B): involved in, ISS; IEA; ISO
- Sppl2a (signal peptide peptidase like 2A): involved in, IMP PMID:30127434; IMP PMID:33239420; ISS; IEA; 1 more
- Siglecg (sialic acid binding Ig-like lectin G): involved in, IGI with Cd22 PMID:20200274
- Fgl1 (fibrinogen-like protein 1): involved in, IDA PMID:30580966; IBA
- Gpr108 (G protein-coupled receptor 108): involved in, IMP PMID:30332431
- Ptprd (protein tyrosine phosphatase receptor type D): acts upstream of or within, IMP PMID:24843164
- Dennd1b (DENN domain containing 1B): involved in, IMP PMID:26774822
- Clec12a (C-type lectin domain family 12, member a): acts upstream of or within, ISO PMID:14739280
- Cd1d1 (CD1d1 antigen): acts upstream of or within, IMP PMID:9133426
- Card11 (caspase recruitment domain family, member 11): acts upstream of or within, IMP PMID:12867038
- Ighd (immunoglobulin heavy constant delta): acts upstream of or within, IMP PMID:8418208; IDA PMID:9133426
- Sac3d1 (SAC3 domain containing 1): acts upstream of or within, IMP PMID:18838617
- Cd40 (CD40 antigen): acts upstream of or within, IDA PMID:12882831 | involved in, IEA
- Cd22 (CD22 antigen): involved in, IGI with Siglecg PMID:20200274; IEA
- Tnfsf13 (tumor necrosis factor (ligand) superfamily, member 13): acts upstream of or within, IMP PMID:14988498
- Tnfsf13b (tumor necrosis factor (ligand) superfamily, member 13b): acts upstream of or within, IMP PMID:14557413; IMP PMID:15368291
- Il4 (interleukin 4): acts upstream of or within, IDA PMID:12882831 | involved in, IBA
- Fcer1g (Fc receptor, IgE, high affinity I, gamma polypeptide): acts upstream of or within, IMP PMID:11911824 | involved in, IEA
- Entpd7 (ectonucleoside triphosphate diphosphohydrolase 7): involved in, IMP PMID:23241884
- Ifng (interferon gamma): acts upstream of or within, IDA PMID:12882831
- Cd276 (CD276 antigen): acts upstream of or within, IMP PMID:12925852

Genes annotated directly: involved in, IBA (7):
Card10, Pdcd1, Inppl1, Inpp5d, Card9, Card14, Otud5

Genes annotated directly: involved in, IEA (16):
- Cd200l1 (CD200 molecule like 1)
- Fcgr2b (Fc receptor, IgG, low affinity IIb)
- Fcrlb (Fc receptor-like B)
- Cd200l2 (CD200 molecule like 2)
- Cd8b1 (CD8 subunit beta 1)
- Vsir (V-set immunoregulatory receptor)
- Cd200 (CD200 molecule)
- Fcer1a (Fc receptor, IgE, high affinity I, alpha polypeptide)
- Hcst (hematopoietic cell signal transducer)
- Pianp (PILR alpha associated neural protein)
- Cd247 (CD247 antigen)
- Fcgr4 (Fc receptor, IgG, low affinity IV)
- Fcrla (Fc receptor-like A)
- Csk (c-src tyrosine kinase)
- Btla (B and T lymphocyte associated)
- Vav1 (vav guanine nucleotide exchange factor 1)
